Vitamin D (calciferol) metabolism
Homo sapiens, Harmonizome dataset Reactome Pathways 2014

Link: http://www.reactome.org/PathwayBrowser/#/R-HSA-196791
Set type: pathway

Genes (7):
- LRP2 (LDL receptor related protein 2)
- CYP24A1 (cytochrome P450 family 24 subfamily A member 1)
- CYP2R1 (cytochrome P450 family 2 subfamily R member 1)
- LGMN (legumain)
- CYP27B1 (cytochrome P450 family 27 subfamily B member 1)
- GC (GC vitamin D binding protein)
- CUBN (cubilin)
